Gene set: Treacher Collins syndrome
Species: Homo sapiens
Database: Enrichr library Rare Diseases GeneRIF Gene Lists
Set type: genes associated with a disease
Resource: https://www.ncbi.nlm.nih.gov/gene/about-generif

Genes (32):
- BMP2 (bone morphogenetic protein 2)
- CAMK2A (calcium/calmodulin dependent protein kinase II alpha)
- CNBP (CCHC-type zinc finger nucleic acid binding protein)
- DHODH (dihydroorotate dehydrogenase (quinone))
- DNAH5 (dynein axonemal heavy chain 5)
- EDNRA (endothelin receptor type A)
- EFTUD2 (elongation factor Tu GTP binding domain containing 2)
- EVC2 (EvC ciliary complex subunit 2)
- EYA1 (EYA transcriptional coactivator and phosphatase 1)
- GHS (Goldenhar syndrome)
- GSC (goosecoid homeobox)
- HOXA2 (homeobox A2)
- LMBR1 (limb development membrane protein 1)
- MIR93 (microRNA 93)
- MYT1 (myelin transcription factor 1)
- NBN (nibrin)
- NOP56 (NOP56 ribonucleoprotein)
- OTX2 (orthodenticle homeobox 2)
- POLR1A (RNA polymerase I subunit A)
- POLR1C (RNA polymerase I and III subunit C)
- POLR1D (RNA polymerase I and III subunit D)
- RPS28 (ribosomal protein S28)
- SALL1 (spalt like transcription factor 1)
- SF3B4 (splicing factor 3b subunit 4)
- SIX1 (SIX homeobox 1)
- SIX6 (SIX homeobox 6)
- TCOF1 (treacle ribosome biogenesis factor 1)
- TP53 (tumor protein p53)
- TSR2 (TSR2 ribosome maturation factor)
- TXNL4A (thioredoxin like 4A)
- UBTF (upstream binding transcription factor)
- ZSWIM6 (zinc finger SWIM-type containing 6)
